AFDX384
Homo sapiens, DGIdb

Targets (5):
- CHRM1 (cholinergic receptor muscarinic 1): inhibitor; GuideToPharmacology
- CHRM2 (cholinergic receptor muscarinic 2): inhibitor; GuideToPharmacology
- CHRM3 (cholinergic receptor muscarinic 3): inhibitor; GuideToPharmacology
- CHRM4 (cholinergic receptor muscarinic 4): inhibitor; GuideToPharmacology
- CHRM5 (cholinergic receptor muscarinic 5): inhibitor; GuideToPharmacology
